Organism: Homo sapiens
Source: Gene Ontology annotations
Aspect: biological process
Evidence codes: IEA electronic annotation; ISS sequence or structural similarity

Genes annotated directly (4):
- TCF21 (transcription factor 21): involved in, ISS; IEA
- SCX (scleraxis bHLH transcription factor): involved in, ISS; IEA
- SOX9 (SRY-box transcription factor 9): involved in, ISS
- DMRT1 (doublesex and mab-3 related transcription factor 1): involved in, ISS

Further genes annotated to more specific terms (8):
GATA1 RAB13 FER NTRK1 SOX8 NR5A2 RARA FLNA

GO term: Sertoli cell differentiation
The process in which a relatively unspecialized cell acquires specialized structural and/or functional features of a Sertoli cell. A Sertoli cell is a supporting cell projecting inward from the basement membrane of seminiferous tubules.
Identifier: GO:0060008
Parent terms: is a developmental process involved in reproduction; is a epithelial cell differentiation; part of male gonad development
Child terms with annotated genes: Sertoli cell development (9); Sertoli cell fate commitment (1)
